Organism: Canis lupus familiaris
Source: Gene Ontology annotations
Aspect: molecular function
Evidence codes: IBA biological aspect of ancestor; IEA electronic annotation

Genes annotated directly (3):
- ALG9: enables, IBA; IEA
- PIGB (phosphatidylinositol glycan anchor biosynthesis class B): enables, IBA; IEA
- PIGZ (phosphatidylinositol glycan anchor biosynthesis class Z (Gwada blood group)): enables, IBA; IEA

Further genes annotated to more specific terms (1):
- ALG11

GO term: alpha-1,2-mannosyltransferase activity
Catalysis of the transfer of a mannose residue to an oligosaccharide, forming an alpha-(1->2) linkage.
Identifier: GO:0000026
Parent terms: is a mannosyltransferase activity
Child terms with annotated genes: GDP-Man:Man(3)GlcNAc(2)-PP-Dol alpha-1,2-mannosyltransferase activity (1); dol-P-Man:Man(8)GlcNAc(2)-PP-Dol alpha-1,2-mannosyltransferase activity (1); dol-P-Man:Man(6)GlcNAc(2)-PP-Dol alpha-1,2-mannosyltransferase activity (1); dol-P-Man:Man(2)GlcN-acyl-PI alpha-1,2-mannosyltransferase activity (1)
